sphingosine kinase activity
Rattus norvegicus, Gene Ontology annotations

Catalysis of the reaction: a sphingoid base + ATP = a sphingoid 1-phosphate + ADP + H+.

Identifier: GO:0008481
Parent terms: is a lipid kinase activity; is a phosphotransferase activity, alcohol group as acceptor
Aspect: molecular function
Evidence codes: EXP inferred from experiment; IBA biological aspect of ancestor; IEA electronic annotation; ISO sequence orthology; ISS sequence or structural similarity

Genes annotated directly (2):
- Sphk1 (sphingosine kinase 1): enables, EXP PMID:16118219; IEA; ISS; IBA; 1 more
- Sphk2 (sphingosine kinase 2): enables, IEA; ISO
